Transcription factor: TTF1 (transcription termination factor 1)
Species: Homo sapiens
Database: ChEA3 tissue library, brain
Content: genes co-expressed with the factor in samples of this tissue

Co-expressed genes (300):
RP11-483E23.9, HMGN2, H2AZ1, SNRPG, SPC25, PCLAF, DUTP7, HELLS, SNRPD1, TMSB15A, NASP, SRSF7, EIF3M, SNRPC, TOMM5, RPS28, TMEM258, SRSF3, CLSPN, RPL21, SRP14, RRM1, SMC3, RSL1D1, ABRACL,
EXOSC8, HNRNPR, LSM6, CDCA7L, SRSF10, ORC6, ESCO2, ZNG1E, CENPK, NACA4P, NUSAP1, SGO1, CENPU, SNRPE, LSM8, SLC13A5, CDT1, RPL36A, MRPS18C, UTP11, VRK1, GTF3C6, MMACHC, PCNA, CENPN,
MRPS21, NPM1, RP11-345J4.5, GINS2, PRPF40A, HMGB1, TERF1, HAUS8, BIRC5, NDC80, MRPL51, HMGB1P5, HYPK, RP11-453E17.4, BRCA1, SKA3, HAT1, ZWINT, CBX3, USP1, TMEM14B, GNG5, RRM2, RPS3, COMMD4,
HMGB2, SELENOK, ENY2, HSPE1, C11orf58, LLPH, NME1, RP11-298E10.1, UBE2T, HAUS1, ZNF595, LRRC75A, FCRL2, NAE1, CYCSP46, SNRPF, CDV3, RAN, CKS2, TMA7, PSMD14, RP11-359P18.2, FFAR2, NCAPH, CENPW,
GMNN, CIP2A, CSRP2, USP9YP18, SPTLC1P2, RP6-166C19.14, RP11-248E9.4, RP11-536P16.8, TRIM60P3Y, AC090955.5, RP11-586K12.5, CRIPTOP1, MRPS18BP1, AC127391.3, LA16C-60G3.5, RP11-129I12.3, USP9YP22, BRCA2, DEFB107A, TAF9P1, TAF9P2, AC087651.2, RP11-715F10.6, FABP5P13, PNPLA4P1,
CTD-2230M5.1, RP11-380I20.2, RP11-157B13.1, RP11-157B13.14, TRAV7, RP11-341A22.1, OFD1P13Y, RP11-19P22.3, RBMY2OP, MRPS17P5, RP11-17E15.1, RP11-284H12.1, RP11-105L10.1, RP11-483E23.10, RP6-166C19.22, AF196972.10, RP3-433G13.1, CT47A10, CT47A2, CT47A3, CT47A4, CT47A5, CT47A8, CT47A9, ABC12-47043100G14.2,
RP11-75N20.2, RBMY2UP, TRAPPC2P5, PPATP2, ELOCP10, ELOCP34, RP11-432L12.1, RP11-726G23.6, AC005042.1, AC006499.9, AC008622.1, AC010518.2, AC011380.1, AC012363.1, AC016734.1, AC022210.1, AC026449.1, AC055866.1, AC063956.1, AC063956.2, AC069499.1, AC073130.2, AC098784.1, AC104581.1, AC105009.1,
AL135842.1, AL138751.1, AL158839.1, AL162426.1, AL356135.1, AP001888.1, CH17-184J24.5, CR759815.1, CR847794.1, CT476828.15, CT476828.7, CT476828.8, GU182339.12, GU182339.6, GU182343.5, GU182347.12, GU182352.6, GU182354.3, GU182354.5, GU182358.3, IGHD1-1, IGHD1-14, IGHD1-20, IGHD1-26, IGHD1-7,
IGHD1OR15-1A, IGHD1OR15-1B, IGHD2-15, IGHD2-2, IGHD2-21, IGHD2-8, IGHD3-16, IGHD3-22, IGHD3-3, IGHD3-9, IGHD4-11, IGHD4-17, IGHD4-23, IGHD4-4, IGHD4OR15-4A, IGHD4OR15-4B, IGHD5-12, IGHD5-18, IGHD5-24, IGHD5-5, IGHD5OR15-5A, IGHD5OR15-5B, IGHD6-13, IGHD6-19, IGHD6-25,
IGHD6-6, IGHD7-27, IGHVIII-22-2, MICG, NMTRS-TGA3-1, RP1-66C13.2, RP11-145M9.2, RP11-157B13.10, RP11-324E6.8, RP11-467N20.8, RP4-655C5.7, RP6-166C19.18, RP6-166C19.23, TEX28P1, TEX28P2, TRBD1, TRDD1, TRDD2, TRDD3, USP9YP24, VN1R105P, WI2-1043J20.1, XXBAC-BCX105G6.11, ZNF736P12Y, AC007136.1,
GU182353.5, GU182355.5, IGHD2OR15-2A, IGHD2OR15-2B, IGHJ1P, GU182360.3, IGLV3-30, RP11-1437A8.2, RP11-586K12.7, TRBJ2-1, RP11-395E19.5, AC007322.5, AC018902.1, ELOCP12, ELOCP6, AL049872.1, KRT18P53, RP11-453N3.7, MTND1P1, TSPY16P, IGKV2-36, CTD-2200P10.3, REXO1L9P, RP11-344N17.13, RP11-552E4.4,
RP11-651H2.1, DNAJC19P3, IGHVIII-26-1, RP11-564H18.1, RP11-626K17.2, IGHJ3P, TRAPPC2P8, RP11-313I2.8, RP11-434J24.3, RP5-1021I20.7, TSPY18P, TSPY19P, RP11-196I18.2, CH17-184J24.3, CH17-184J24.4, CH17-220P3.1, CH17-220P3.2, CH17-220P3.3, RP1-197J16.2, RP11-359P14.3, TSPY21P, RP11-726G23.3, RP11-468N14.3, ELOCP35, RP6-166C19.17
